Lactococcus phage TP901-1: curated Gene Ontology annotations
Source: UniProt-GOA
Evidence codes: IDA direct assay; IMP mutant phenotype; IPI physical interaction

virus tail, baseplate (cellular component, GO:0098025)
- bpp (BPP): part of, IDA PMID:22611190

latency-replication decision (biological process, GO:0098689)
- cI (HTH cro/C1-type domain-containing protein): involved in, IMP PMID:27258092

identical protein binding (molecular function, GO:0042802)
- int (Integrase): enables, IPI with UniProtKB:Q38184 PMID:18682229
